Organism: Danio rerio
Source: Gene Ontology annotations
Aspect: cellular component
Evidence codes: IBA biological aspect of ancestor; ISS sequence or structural similarity

Genes annotated directly (1):
- supv3l1 (SUV3-like helicase): part of, ISS; IBA

GO term: mitochondrial degradosome
A mitochondrial protein complex with 3' to 5' exoribonuclease activity that participates in intron-independent turnover and processing of mitochondrial transcripts. In humans, the mitochondrial degradosome is a pentameric complex, and in yeast it exists as a heterodimer.
Identifier: GO:0045025
Synonyms: mtEXO
Parent terms: is a mitochondrial protein-containing complex; is a exoribonuclease complex
